Organism: Danio rerio
Source: FishEnrichr library GO Biological Process 2018
Set type: genes annotated to a Gene Ontology biological process

Genes (18):
ccl25a cdca7a ext2 extl3 fam49a foxn1 gata5 il7r mcm2 med24 ndrg1b nrp1a rag2 sart3 sema3d tbl3 tbx1 wdr55

Set: thymus development (GO:0048538)
